Organism: Rattus norvegicus
Source: Rat Genome Database disease ontology annotations
Evidence codes: ISO sequence orthology

Genes annotated directly (1):
- Tfe3 (transcription factor binding to IGHM enhancer 3): ISO from ClinVar; ISO from OMIM

Disease: Renal Cell Carcinoma, Xp11-Associated
Identifier: DOID:9006749
Synonyms: RCCX1
Parent terms: is a renal cell carcinoma
